microRNA set: Hematologic Neoplasms
Species: Homo sapiens
Database: miEAA, MNDR precursor

microRNAs (12):
- hsa-mir-1184-1
- hsa-mir-124-2
- hsa-mir-124-3
- hsa-mir-151a
- hsa-mir-1972-1
- hsa-mir-203a
- hsa-mir-371a
- hsa-mir-451a
- hsa-mir-486-1
- hsa-mir-509-1
- hsa-mir-663a
- hsa-mir-664a
